Gene list: Blood_clot
Species: Homo sapiens
Database: Enrichr library Jensen TISSUES
Set type: genes or proteins expressed in a tissue or cell type
Resource: http://tissues.jensenlab.org/

Genes (63):
AAAS ADAM17 ADAMTS13 AFG2A AFP ALB APOE APOH BHLHE22 BLOC1S2 CD34 CD36 CD40LG CLEC1B COX5A CPB2 CRP ELN EPHA2 F10 F11 F12 F2 F2R F3
F7 F8 GP1BA GP6 HBA1 HOTTIP ITGA2 ITGA2B ITGB3 KANTR MMP9 MTHFR NOS3 P2RY1 P2RY12 PES1 PF4 PLAT PLAU PLCG2 PLG PPBP RALGDS SELP SELPLG
SERPINC1 SERPIND1 SERPINE1 SERPINF2 SMUG1 SYK TFPI THBD TSPAN33 VASP VTN VWF WDTC1
